# protein-energy malnutrition

Organism: Homo sapiens
Source: Rat Genome Database disease ontology annotations
Evidence codes: ISO sequence orthology

A nutritional deficiency disease that is characterized by inadequate dietary protein and calories, which can have profound systemic effects including decreased metabolism, altered tissue distribution, compromised immunity, and impaired growth, and has material basis in dietary deprivation.

Genes annotated directly (5):
- LIPC (lipase C, hepatic type): ISO PMID:7666262
- COX4I1 (cytochrome c oxidase subunit 4I1): ISO PMID:18725894
- CYP19A1 (cytochrome P450 family 19 subfamily A member 1): ISO PMID:20018485
- ALB (albumin): ISO PMID:9235366
- BTG1 (BTG anti-proliferation factor 1): ISO PMID:11952159

Identifier: DOID:11801
Synonyms: protein calorie malnutrition; protein-energy malnutritions
Parent terms: is a nutritional deficiency disease; is a Protein Deficiency
